# NEURODEVELOPMENTAL DISORDER AND STRUCTURAL BRAIN ANOMALIES WITH OR WITHOUT SEIZURES AND SPASTICITY

Organism: Homo sapiens
Source: Rat Genome Database disease ontology annotations
Evidence codes: IAGP association of genotype and phenotype

An autosomal recessive neurologic disorder characterized by global developmental delay apparent from early infancy, poor overall growth, impaired intellectual development with delayed or absent speech, axial hypotonia, and peripheral spasticity. Brain imaging shows cerebral atrophy, poor or absent myelination with loss of white matter volume.

Genes annotated directly (1):
- PTPN23 (protein tyrosine phosphatase non-receptor type 23): IAGP from ClinVar; IAGP from OMIM; IAGP from ClinVar PMID:25741868; 2 more

Identifier: DOID:9005433
Synonyms: NEDBASS; PTPN23-RELATED CONDITION; PTPN23-RELATED DISORDERS
Parent terms: is a epilepsy; is a Neurodevelopmental Disorders; is a Nervous System Malformations
